# NCIH596

Organism: Homo sapiens
Source: Harmonizome dataset CCLE Cell Line Gene Expression Profiles
Set type: cell line
Association: gene-cell line associations by differential expression of gene across cell lines
Measurement: gene expression by microarray

Human lung adenosquamous carcinoma cell line; derived in 1983 from a tumor mass in the chest wall of a patient with adenosquamous carcinoma of the lung. (BRENDA Tissue and Enzyme Source Ontology, BTO_0002209)

High expression (162):
ZNFX1, SHROOM1, PURB, HERC6, ZG16B, PPM1E, FAM220A, CCNL1, MMUT, DTX3L, PPEF2, INPP1, BCO2, RTP4, NT5C3A, CCDC127, CFB, XAF1, EVA1C, MX1, EIF2AK2, NCK1, CPLANE1, FOSB, CARD6,
HIBADH, MX2, GBP1P1, ISG15, CDC42EP4, TAX1BP1, BTN3A3, SEMG1, IFI44L, IRF7, PARP14, ZFP36, C1GALT1, ETV7, EGR1, RAC1, IFI6, TMEM106B, NFKBIA, RNF213, RIGI, LOC90246, DENND2B, SLC15A2, ZSWIM1,
CD14, FBN2, CTSH, SAMD9, HSPB3, RNF114, RARRES1, GBP4, IRF9, APOL6, CPA4, EPB41L1, H2BC17, PARP9, RSAD2, PDCD6, IDO1, IFT70A, DAPK2, APOL1, ANKMY2, TRIM5, PSMB9, CXCL2, CFI,
IFIT2, IFNB1, SEMA3F, HSPA1B, LINC01549, GNPTG, PCDHB9, OAS3, FBXO4, ABCC1, FOS, C7orf25, STARD5, TCHH, SP110, LOC100128653, IFI44, MICALL2, LOC100507516, ZNRF2, SRGAP3, CYP4Z1, DDX60, STAU1, MAPDA,
KDELR2, PPP1R15B, MXRA5, DAP, NCOA7, TAP1, FMO4, IFIT3, CLCA4, LMBRD2, IFIT1, NIPBL, GFOD1, ZNF778, EIF2AK1, ETV3, CBX3P2, PEF1, SHISA5, NFKBIZ, ID1, CCL28, IFNGR1, FBXL18, HOXA-AS2,
ZDHHC4, HELZ2, POU2F3, IFIT5, CD1D, CMPK2, ABCG2, GBP2, LPGAT1, TMED4, DCUN1D3, AKIP1, TLR3, JUNB, RUNDC3B, HAS3, PLSCR4, POLR1F, ATG14, SPTSSA, DPY19L1, RGS7BP, SAMD9L, BMP2, IFI35,
LAMP3, CP, DHRS9, LOC100507642, ZNF12, EXOC3, IRF1, SKP1, TIPARP, MFSD1, LAP3, XDH

Low expression (300):
NMT1, DDX54, MYBPH, ATP8B3, BEST3, LOC100130100, CCT2, CPXM1, NDUFV3, IQUB, MZB1, EP400, SLC4A9, KLC1, MC3R, MDN1, SRGAP3-AS2, H2BW2, CROCCP3, CRYGA, SEC14L3, NOS3, STH, IGLV9-49, IFNA8,
KLK3, RABGEF1, ATP5MJ, CD248, GPN3, CORO7, PGAM5, NEUROD6, CRIP3, SNCB, TSPAN32, COL9A1, HROB, ATXN7L3, LOXHD1, STIP1, UQCC6, AKAP3, REX1BD, ITIH4, VWA7, KPLCE, ASGR2, MMS19, NCR3,
PSMD3, SLC6A19, MCHR1, PAH, THRSP, C11orf21, PSTPIP1, GDPD2, LOC100147773, DDX51, MMP9, MTRES1, MASP1, LOC100507562, SLC32A1, FEV, BRF1, RANGAP1, ITGA10, EPCIP, TEKT2, KRT74, FAM216B, ACLY, ZP4,
KCNK7, PRKAG3, LAMTOR5, ELOVL3, NUP210L, CCDC177, PHB1, CTDP1, ACAD10, UTP18, CBFB, ARSL, NPY, RPUSD3, LIPI, METAP2, NOTUM, COPZ1, CD300C, MRPS33, ZNF589, ZNF90, EPPIN, KCNK4, LEFTY1,
SLC25A41, LRWD1, TRRAP, LOC400958, CFAP221, CFAP47, SLC16A8, PIP4K2B, ALPG, IL23A, MKS1, TMEM59L, COX7A2, NAE1, RMND1, PPIF, LOC221122, COL20A1, RASAL1, PRR22, MYL7, COLQ, RNF220, DEPDC4, SERPINA7,
REPS1, ARHGAP31, CERS5, ROPN1, LTA4H, DIPK1B, IGHV4-34, ALOX12, LOC100128751, MRPL10, PRM3, ATP2A1, BUD23, SLC7A10, FRMD8P1, FKBP4, BARX1, SLCO2B1, APLN, OOSP2, SNHG29, CASC3, INMT, GOLGA6L2, TAS2R5,
PRAMEF11, TREML2, IGFL2, TMED8, CST9, FIMP1, TRAV10, PLB1, FGA, RBP5, MYG1, ZNF777, MRM1, ADAMTS10, LINC00421, IL17RE, EBF4, AAAS, NLRP12, GAB4, CILP2, TRMU, ORC5, KLHL40, NACA,
SPAG6, DNAJC5B, PCSK1N, TEX10, PEX1, SYCP1, GDF3, MAP3K10, CSMD1, MVK, LINC02693, CHIT1, HCAR1, HOXC5, SYMPK, C9orf50, ZNF853, MAPK15, HSP90AB1, TEKT1, LOC100129476, CDH4, RGS6, ANAPC5, KCNH4,
SFSWAP, RNF186, FERMT3, TMEM235, LOC100505841, RLIG1, LOC100507530, IQCF6, WBP11, C22orf31, PTCRA, SOX14, NUP43, TMEM277P, KCNJ6, BLTP3B, SWT1, PRDM4, SLC38A5, C19orf25, GRPR, DYDC2, TATDN2, GCN1, TMEM259,
ALLC, PCSK2, RAB6A, GNAI3, ITPRID1, TCHP, CLDN16, FGF22, WFIKKN2, ANKRD28, COX11, FRMPD1, LELP1, RLN1, ALKBH4, MAB21L4, EIF3A, TRPM2, LIMD2, CATSPERD, GNRH2, LINC02145, POLDIP3, AKT2, DCTN2,
IL37, RPL23, CRX, SNRPB, CCT4, EIF2B1, ORMDL3, SCAP, SLC25A39, NOP2, TMEM160, RASAL3, IGFALS, TRAV8-1, ESPNL, KRT85, CES3, TBL2, OR1F1, NEK3, BOLA3-DT, NLE1, RPL3, SCN2B, TRPV3,
CDH22, MAT1A, DNM1L, CCL27, XPO7, TAF6, CNMD, CDC123, AMD1, TMCC2, ETV4, PRDM14, GNB2, PUS7, PSPC1, LINC00615, P2RY12, SHISAL2A, TH, MCM7, MGC27345, MORN5, RITA1, RSAD1, CRHR2
